Gene set: megakaryocyte development
Species: Homo sapiens
Database: Harmonizome dataset GO Biological Process Annotations 2025
Description: The process whose specific outcome is the progression of a megakaryocyte cell over time, from its formation to the mature structure. Megakaryocyte development does not include the steps involved in committing a cell to a megakaryocyte fate. A megakaryocyte is a giant cell 50 to 100 micron in diameter, with a greatly lobulated nucleus, found in the bone marrow. (Gene Ontology, GO_0035855)
Link: http://amigo.geneontology.org/amigo/term/GO:0035855
Set type: biological process
Association: gene-biological process associations from curated gene annotations
Measurement: association by literature curation

Genes (11):
ZNF385A, GP9, SH2B3, MBD4, GP5, FLNA, GP1BB, THPO, KIT, GP1BA, MPIG6B
